Gene list: boll
Organism: Homo sapiens
Source: Harmonizome dataset GeneRIF Biological Term Annotations
Set type: biological term
Association: gene-biological term associations from literature-supported statements describing functions of genes
Measurement: association by literature curation
boule-like RNA-binding protein. This gene belongs to the DAZ gene family required for germ cell development. It encodes an RNA-binding protein which is more similar to Drosophila Boule than to human proteins encoded by genes DAZ (deleted in azoospermia) or DAZL (deleted in azoospermia-like). Loss of this gene function results in the absence of sperm in semen (azoospermia). Histological studies demonstrated that the primary defect is at the meiotic G2/M transition. Two alternatively spliced transcript variants encoding distinct isoforms have been found for this gene. [provided by RefSeq, Jul 2008] (NCBI Entrez Gene Database, 66037)

Genes (4):
- DAZ1 (deleted in azoospermia 1)
- BOLL (boule RNA binding protein)
- DAZL (deleted in azoospermia like)
- CDC25A (cell division cycle 25A)
